GMP biosynthetic process
Rattus norvegicus, Gene Ontology annotations

The chemical reactions and pathways resulting in the formation of GMP, guanosine monophosphate.

Identifier: GO:0006177
Synonyms: GMP anabolism; GMP biosynthesis; GMP formation; GMP synthesis
Parent terms: is a purine ribonucleotide biosynthetic process; is a purine ribonucleoside monophosphate biosynthetic process; is a GMP metabolic process
Child terms with annotated genes: GMP salvage (7)
Aspect: biological process
Evidence codes: IBA biological aspect of ancestor; IDA direct assay; IEA electronic annotation; ISO sequence orthology

Genes annotated directly (9):
- Gart (phosphoribosylglycinamide formyltransferase, phosphoribosylglycinamide synthetase, phosphoribosylaminoimidazole synthetase): acts upstream of or within, ISO | involved in, IEA; ISO
- Paics (phosphoribosylaminoimidazole carboxylase and phosphoribosylaminoimidazolesuccinocarboxamide synthase): acts upstream of or within, ISO | involved in, ISO
- Adsl (adenylosuccinate lyase): involved in, IEA; ISO
- Gmps (guanosine monophosphate synthase): acts upstream of or within, ISO | involved in, IDA PMID:3436958; IEA; IBA; ISO
- Atic (5-aminoimidazole-4-carboxamide ribonucleotide formyltransferase/IMP cyclohydrolase): acts upstream of or within, ISO | involved in, IEA; ISO
- Ppat (phosphoribosyl pyrophosphate amidotransferase): involved in, ISO
- Impdh1 (inosine monophosphate dehydrogenase 1): involved in, IEA; ISO
- Impdh2 (inosine monophosphate dehydrogenase 2): involved in, IEA; ISO
- Pfas (phosphoribosylformylglycinamidine synthase): acts upstream of or within, ISO | involved in, IEA; ISO

Further genes annotated to more specific terms (6):
Ada Adk Ampd1 Ampd2 Aprt Hprt1
